Organism: Homo sapiens
Source: Probes & Drugs

Targets (5):
- ADRA1B (adrenoceptor alpha 1B): biochemical pActivity 5.55
- ADRA1A (adrenoceptor alpha 1A): biochemical pActivity 5.55
- GRIN2B (glutamate ionotropic receptor NMDA type subunit 2B): biochemical pActivity 6.15; cellular pActivity 6.38
- ADRA1D (adrenoceptor alpha 1D): biochemical pActivity 5.55
- GRIN1 (glutamate ionotropic receptor NMDA type subunit 1): biochemical pActivity 6.15; cellular pActivity 6.38

Compound: PD217712
